Organism: Homo sapiens
Source: Harmonizome dataset InterPro Predicted Protein Domain Annotations
Set type: protein domain
Association: protein-protein domain associations by sequence similarity to domain signatures
Measurement: association by computational motif search

Genes (32):
- KDM2B (lysine demethylase 2B)
- KDM6A (lysine demethylase 6A)
- HSPBAP1 (HSPB1 associated protein 1)
- KDM3B (lysine demethylase 3B)
- KDM5B (lysine demethylase 5B)
- KDM4D (lysine demethylase 4D)
- RIOX1 (ribosomal oxygenase 1)
- JMJD7 (jumonji domain containing 7)
- JMJD1C (jumonji domain containing 1C)
- KDM7A (lysine demethylase 7A)
- TYW5 (tRNA-yW synthesizing protein 5)
- KDM5A (lysine demethylase 5A)
- KDM8 (lysine demethylase 8 (putative))
- PHF2 (PHD finger protein 2)
- JARID2 (jumonji and AT-rich interaction domain containing 2)
- KDM4B (lysine demethylase 4B)
- KDM5C (lysine demethylase 5C)
- KDM4A (lysine demethylase 4A)
- KDM3A (lysine demethylase 3A)
- JMJD4 (jumonji domain containing 4)
- KDM4E (lysine demethylase 4E)
- KDM6B (lysine demethylase 6B)
- HIF1AN (hypoxia inducible factor 1 subunit alpha inhibitor)
- UTY (ubiquitously transcribed tetratricopeptide repeat containing, Y-linked)
- JMJD8 (jumonji domain containing 8)
- PHF8 (PHD finger protein 8)
- KDM5D (lysine demethylase 5D)
- JMJD6 (jumonji domain containing 6, arginine demethylase and lysine hydroxylase)
- KDM4C (lysine demethylase 4C)
- HR (HR lysine demethylase and nuclear receptor corepressor)
- KDM2A (lysine demethylase 2A)
- RIOX2 (ribosomal oxygenase 2)

Gene set: JmjC domain
Link: https://www.ebi.ac.uk/interpro/entry/IPR003347
